Phenotype: increased circulating bilirubin level
Species: Mus musculus
Database: Mouse Genome Informatics, Mammalian Phenotype annotations of single-gene genotypes
Description: increased concentration in the blood of the bile pigment bilirubin, normally found in the liver and in red blood cells
Identifier: MP:0005344
Synonyms: elevated circulating bilirubin level; hyperbilirubinaemia; hyperbilirubinemia
Parent terms: is a abnormal circulating bilirubin level

Genes whose perturbation gives this phenotype (201):
- 1700025G04Rik: 1700025G04Rik<em1(IMPC)Mbp>/1700025G04Rik<em1(IMPC)Mbp>
- 4833420G17Rik: 4833420G17Rik<em1(IMPC)Mbp>/4833420G17Rik<em1(IMPC)Mbp>
- Abcb11: Abcb11<tm1b(EUCOMM)Hmgu>/Abcb11<+>
- Abcb4: Abcb4<tm1Bor>/Abcb4<tm1Bor> PMID:11368757; Abcb4<tm1Bor>/Abcb4<tm1Bor> PMID:14752830; Abcb4<tm1Bor>/Abcb4<tm1Bor> PMID:25478810; 1 more
- Abcc2 (ATP-binding cassette, sub-family C member 2): Abcc2<tm1Ahs>/Abcc2<tm1Ahs> PMID:16611851; Abcc2<tm1Ahs>/Abcc2<tm1Ahs> PMID:22917771; Abcc2<tm1Dgen>/Abcc2<tm1Dgen> PMID:16421286; 2 more
- Abcc3: Abcc3<tm1Kruh>/Abcc3<tm1Kruh> PMID:15814571
- Abcg2: Abcg2<tm1Ahs>/Abcg2<tm1Ahs> PMID:12429862
- Acsl5: Acsl5<tm1.1(KOMP)Vlcg>/Acsl5<tm1.1(KOMP)Vlcg>
- Acy1 (aminoacylase 1): Acy1<em1(IMPC)J>/Acy1<em1(IMPC)J>
- Add2: Add2<tm1Feb>/Add2<tm1Feb> PMID:10845937
- Agbl4: Agbl4<em1(IMPC)Mbp>/Agbl4<em1(IMPC)Mbp>
- Agl: Agl<tm1b(EUCOMM)Wtsi>/Agl<tm1b(EUCOMM)Wtsi>
- Ank1: Ank1<Rbc2>/Ank1<Rbc2> PMID:19179303; Ank1<nb>/Ank1<nb> PMID:6763106; Ank1<ity16>/Ank1<ity16> PMID:23390527; 2 more
- Asb18: Asb18<em1(IMPC)J>/Asb18<em1(IMPC)J>
- Atp11c: Atp11c<m1Btlr>/Y PMID:21423172; Atp11c<ambr>/Y PMID:21423173; Atp11c<em1(IMPC)J>/Y; 1 more
- Atp13a3: Atp13a3<em1(IMPC)J>/Atp13a3<em1(IMPC)J>
- Atp8b1 (ATPase, class I, type 8B, member 1): Atp8b1<tm1Nbf>/Atp8b1<tm1Nbf> PMID:14976163; Atp8b1<em1(IMPC)Tcp>/Atp8b1<em1(IMPC)Tcp>
- Baiap2l2: Baiap2l2<tm1a(EUCOMM)Hmgu>/Baiap2l2<tm1a(EUCOMM)Hmgu>
- Barx2: Barx2<tm1b(EUCOMM)Hmgu>/Barx2<tm1b(EUCOMM)Hmgu>
- Bbs4: Bbs4<Gt1Nk>/Bbs4<Gt1Nk> PMID:16794820
- Bcl2l15: Bcl2l15<tm1b(EUCOMM)Hmgu>/Bcl2l15<tm1b(EUCOMM)Hmgu>
- Bcorl1: Bcorl1<em1(IMPC)Tcp>/Y
- Becn1: Becn1<tm1b(KOMP)Wtsi>/Becn1<+>
- C2cd4b: C2cd4b<em1(IMPC)Wtsi>/C2cd4b<em1(IMPC)Wtsi>
- C3: C3<tm1Crr>/C3<tm1Crr> PMID:19620784
- C5ar2: C5ar2<tm1Gdy>/C5ar2<tm1Gdy> PMID:19620784
- Capn10: Capn10<tm1b(EUCOMM)Wtsi>/Capn10<tm1b(EUCOMM)Wtsi>
- Casp4: Casp4<tm1b(KOMP)Wtsi>/Casp4<tm1b(KOMP)Wtsi>
- Chtf18: Chtf18<tm1b(KOMP)Wtsi>/Chtf18<+>
- Clcn1 (chloride channel, voltage-sensitive 1): Clcn1<em1(IMPC)Mbp>/Clcn1<em1(IMPC)Mbp>
- Clpp: Clpp<tm1a(EUCOMM)Wtsi>/Clpp<tm1a(EUCOMM)Wtsi>
- Cnot3: Cnot3<em1(IMPC)Rbrc>/Cnot3<+>
- Cog6: Cog6<tm1a(EUCOMM)Wtsi>/Cog6<tm1a(EUCOMM)Wtsi>
- Col11a2: Col11a2<tm1b(KOMP)Wtsi>/Col11a2<+>
- Crlf2: Crlf2<em1(IMPC)Mbp>/Crlf2<em1(IMPC)Mbp>
- Csmd3: Csmd3<em1(IMPC)Mbp>/Csmd3<em1(IMPC)Mbp>
- Csnk2a2 (casein kinase 2, alpha prime polypeptide): Csnk2a2<em1(IMPC)Mbp>/Csnk2a2<em1(IMPC)Mbp>
- Ctsa: Ctsa<tm2b(EUCOMM)Hmgu>/Ctsa<tm2b(EUCOMM)Hmgu>
- Cyp20a1: Cyp20a1<tm1a(EUCOMM)Wtsi>/Cyp20a1<tm1a(EUCOMM)Wtsi>
- Cyp27b1: Cyp27b1<tm1b(EUCOMM)Hmgu>/Cyp27b1<tm1b(EUCOMM)Hmgu>
- Cyp4b1: Cyp4b1<tm1b(KOMP)Wtsi>/Cyp4b1<tm1b(KOMP)Wtsi>
- Cyp7a1: Cyp7a1<tm1b(EUCOMM)Wtsi>/Cyp7a1<tm1b(EUCOMM)Wtsi>
- Dct: Dct<tm1b(KOMP)Mbp>/Dct<tm1b(KOMP)Mbp>
- Dcun1d3: Dcun1d3<em1(IMPC)Wtsi>/Dcun1d3<em1(IMPC)Wtsi>
- Degs1: Degs1<Gt(OST368559)Lex>/Degs1<Gt(OST368559)Lex> PMID:17339025
- Dnajc13: Dnajc13<em1(IMPC)J>/Dnajc13<+>
- Dock6: Dock6<em1(IMPC)J>/Dock6<+>
- Dock9: Dock9<em1(IMPC)J>/Dock9<em1(IMPC)J>
- Dusp16: Dusp16<em1(IMPC)Tcp>/Dusp16<em1(IMPC)Tcp>
- Dynll1: Dynll1<tm1(KOMP)Wtsi>/Dynll1<+>
- Enc1: Enc1<tm1a(EUCOMM)Wtsi>/Enc1<tm1a(EUCOMM)Wtsi>
- Entpd5 (ectonucleoside triphosphate diphosphohydrolase 5): Entpd5<tm1Rre>/Entpd5<tm1Rre> PMID:19176496
- Fabp1: Fabp1<tm1b(EUCOMM)Hmgu>/Fabp1<tm1b(EUCOMM)Hmgu>
- Fah (fumarylacetoacetate hydrolase): Fah<tm1Mgo>/Fah<tm1Mgo> PMID:7545495
- Fam114a1: Fam114a1<em1(IMPC)J>/Fam114a1<em1(IMPC)J>
- Fbrs: Fbrs<em1(IMPC)J>/Fbrs<+>
- Fbxo7: Fbxo7<tm1a(EUCOMM)Wtsi>/Fbxo7<tm1a(EUCOMM)Wtsi>; Fbxo7<tm1a(EUCOMM)Wtsi>/Fbxo7<tm1a(EUCOMM)Wtsi> PMID:30840666
- Fech: Fech<m1Pas>/Fech<m1Pas> PMID:1939658; Fech<m1Pas>/Fech<tm1.1(FECH*)Emi> PMID:28093505
- Fis1: Fis1<tm1b(EUCOMM)Hmgu>/Fis1<+>
- Fndc9: Fndc9<tm1.1(KOMP)Vlcg>/Fndc9<tm1.1(KOMP)Vlcg>
- Foxo1: Foxo1<tm1b(EUCOMM)Wtsi>/Foxo1<+>
- Galk2: Galk2<tm1b(EUCOMM)Hmgu>/Galk2<tm1b(EUCOMM)Hmgu>
- Galnt3: Galnt3<tm1.1Cfg>/Galnt3<tm1.1Cfg> PMID:23118208
- Gdf10: Gdf10<tm2b(KOMP)Wtsi>/Gdf10<tm2b(KOMP)Wtsi>
- Gfi1b: Gfi1b<tm1b(EUCOMM)Hmgu>/Gfi1b<+>
- Gnb1l: Gnb1l<Gt(OST35527)Lex>/Gnb1l<+>
- Golga5: Golga5<tm1b(KOMP)Wtsi>/Golga5<tm1b(KOMP)Wtsi>
- Golt1a: Golt1a<tm1b(KOMP)Wtsi>/Golt1a<tm1b(KOMP)Wtsi>
- Gpbp1: Gpbp1<tm1b(EUCOMM)Wtsi>/Gpbp1<+>
- Gpc4: Gpc4<tm2b(EUCOMM)Wtsi>/Gpc4<tm2b(EUCOMM)Wtsi>; Gpc4<tm2b(EUCOMM)Wtsi>/Y
- Gpi1 (glucose-6-phosphate isomerase 1): Gpi1<b-m1Neu>/Gpi1<b-m1Neu> PMID:8417789; Gpi1<b-m2Neu>/Gpi1<b-m2Neu> PMID:8417789
- Grin3b: Grin3b<tm1b(KOMP)Wtsi>/Grin3b<tm1b(KOMP)Wtsi>
- H2-T24: H2-T24<em1(IMPC)Wtsi>/H2-T24<em1(IMPC)Wtsi>
- Hadha: Hadha<tm1Jib>/Hadha<tm1Jib> PMID:11390422
- Hk1: Hk1<dea>/Hk1<dea> PMID:11783948
- Hnf1a: Hnf1a<tm1Mya>/Hnf1a<tm1Mya> PMID:8598044; Hnf1a<tm2Mya>/Hnf1a<tm2Mya> PMID:8598044
- Hnf4a: Hnf4a<tm2.1Mwei>/Hnf4a<tm2.1Mwei> PMID:16498401; Hnf4a<tm1b(EUCOMM)Hmgu>/Hnf4a<+>
- hubb: hubb/hubb PMID:4086788
- Ifi27l2a: Ifi27l2a<tm1.1(KOMP)Vlcg>/Ifi27l2a<tm1.1(KOMP)Vlcg>
- Ift43: Ift43<tm1b(EUCOMM)Hmgu>/Ift43<+>
- Il2: Il2<tm1Hor>/Il2<tm1Hor> PMID:7489743
- Il6st: Il6st<tm1b(KOMP)Mbp>/Il6st<+>
- Ing2: Ing2<tm1.1(KOMP)Vlcg>/Ing2<+>
- Inhbb: Inhbb<tm1b(EUCOMM)Hmgu>/Inhbb<tm1b(EUCOMM)Hmgu>
- Jag1: Jag1<Ndr>/Jag1<Ndr> PMID:29162437
- Kbtbd7: Kbtbd7<tm1.1(KOMP)Vlcg>/Kbtbd7<tm1.1(KOMP)Vlcg>
- Kcnb2: Kcnb2<em1(IMPC)J>/Kcnb2<em1(IMPC)J>
- Kctd1: Kctd1<em1(IMPC)J>/Kctd1<em1(IMPC)J>
- Keg1 (kidney expressed gene 1): Keg1<tm1b(KOMP)Mbp>/Keg1<tm1b(KOMP)Mbp>
- Kynu (kynureninase): Kynu<em1(IMPC)J>/Kynu<em1(IMPC)J>
- Lactb: Lactb<tm1.1(KOMP)Mbp>/Lactb<tm1.1(KOMP)Mbp>
- Lat: Lat<em1(IMPC)Ics>/Lat<em1(IMPC)Ics>
- Lca5l: Lca5l<em1(IMPC)Ics>/Lca5l<em1(IMPC)Ics>
- Ldha: Ldha<a-m1Neu>/Ldha<a-m1Neu> PMID:8224816
- Lrp6: Lrp6<tm1Arma>/Lrp6<tm1Arma> PMID:24506864
- Maf: Maf<em1(IMPC)Mbp>/Maf<+>
- Man2a1: Man2a1<em1(IMPC)Hmgu>/Man2a1<em1(IMPC)Hmgu>
- Mansc4: Mansc4<tm1b(KOMP)Wtsi>/Mansc4<tm1b(KOMP)Wtsi>
- Mfsd1: Mfsd1<em1(IMPC)Tcp>/Mfsd1<em1(IMPC)Tcp>
- Mgrn1 (mahogunin, ring finger 1): Mgrn1<em1(IMPC)Tcp>/Mgrn1<em1(IMPC)Tcp>
- Mmaa: Mmaa<em1(IMPC)J>/Mmaa<em1(IMPC)J>
- Mrpl3: Mrpl3<em1(IMPC)J>/Mrpl3<+>
- Ncoa3: Ncoa3<tm1b(EUCOMM)Wtsi>/Ncoa3<+>
- Nfat5 (nuclear factor of activated T cells 5): Nfat5<tm1b(KOMP)Wtsi>/Nfat5<+>
- Nfe2l2: Nfe2l2<tm1Ywk>/Nfe2l2<tm1Ywk> PMID:18059474; Nfe2l2<em1(IMPC)Ccpcz>/Nfe2l2<em1(IMPC)Ccpcz>
- Nr1h4: Nr1h4<tm1.1Mbj>/Nr1h4<tm1.1Mbj> PMID:23700488
- Nxn: Nxn<em1(IMPC)J>/Nxn<+>
- Padi4: Padi4<em1(IMPC)Mbp>/Padi4<em1(IMPC)Mbp>
- Parp11: Parp11<tm1.1(KOMP)Vlcg>/Parp11<tm1.1(KOMP)Vlcg>
- Pbx3: Pbx3<tm1b(EUCOMM)Wtsi>/Pbx3<+>
- Pcdh9: Pcdh9<tm1.1(KOMP)Vlcg>/Pcdh9<+>
- Pde2a: Pde2a<em1(IMPC)H>/Pde2a<+>
- Pdss2: Pdss2<tm1b(EUCOMM)Hmgu>/Pdss2<+>
- Pfkm: Pfkm<tm1Fbos>/Pfkm<tm1Fbos> PMID:19696889
- Pi16: Pi16<em1(IMPC)Mbp>/Pi16<em1(IMPC)Mbp>
- Pibf1: Pibf1<tm1.1(KOMP)Vlcg>/Pibf1<+>
- Pitpna: Pitpna<tm1Vab>/Pitpna<tm1Vab> PMID:12788952; Pitpna<Gt(OST1152)Lex>/Pitpna<Gt(OST1152)Lex> PMID:12788952
- Pklr: Pklr<slc>/Pklr<slc> PMID:7492793
- Pkn2: Pkn2<tm1b(KOMP)Wtsi>/Pkn2<+>
- Pla2g7: Pla2g7<em1(IMPC)J>/Pla2g7<em1(IMPC)J>
- Pmel: Pmel<tm1b(EUCOMM)Wtsi>/Pmel<tm1b(EUCOMM)Wtsi>
- Pon3: Pon3<tm1Dmsh>/Pon3<tm1Dmsh> PMID:25477283
- Ppp4c: Ppp4c<em1(IMPC)Ics>/Ppp4c<+>
- Prdm13: Prdm13<em1(IMPC)Tcp>/Prdm13<em1(IMPC)Tcp>
- Prelp: Prelp<tm1.1(KOMP)Vlcg>/Prelp<tm1.1(KOMP)Vlcg>
- Prkab1: Prkab1<tm1b(KOMP)Wtsi>/Prkab1<tm1b(KOMP)Wtsi>; Prkab1<tm1a(KOMP)Wtsi>/Prkab1<tm1a(KOMP)Wtsi>
- Prkag1: Prkag1<tm1.2Mfor>/Prkag1<tm1.2Mfor> PMID:20881209
- Psmc2: Psmc2<tm1b(EUCOMM)Hmgu>/Psmc2<+>
- Pus1: Pus1<em1(IMPC)J>/Pus1<em1(IMPC)J>
- Rab3gap2: Rab3gap2<tm1b(KOMP)Wtsi>/Rab3gap2<tm1b(KOMP)Wtsi>
- Rad1: Rad1<tm1b(KOMP)Wtsi>/Rad1<+>
- Rapgef2: Rapgef2<em1(IMPC)H>/Rapgef2<+>
- Rasa3: Rasa3<scat>/Rasa3<scat> PMID:22773809
- Rbm4b: Rbm4b<tm1.1(KOMP)Vlcg>/Rbm4b<tm1.1(KOMP)Vlcg>
- Rbpj: Rbpj<tm1b(EUCOMM)Hmgu>/Rbpj<+>
- Rdx: Rdx<tm1Sts>/Rdx<tm1Sts> PMID:12068294
- Reg3b: Reg3b<em1(IMPC)Mbp>/Reg3b<em1(IMPC)Mbp>
- Rgsc627: Rgsc627/Rgsc627<+>
- Rhbdl1: Rhbdl1<tm1.1(KOMP)Vlcg>/Rhbdl1<+>
- Rint1: Rint1<tm1b(KOMP)Wtsi>/Rint1<+>
- Riok2: Riok2<tm1b(KOMP)Wtsi>/Riok2<+>
- Rnf125: Rnf125<tm1a(EUCOMM)Hmgu>/Rnf125<tm1a(EUCOMM)Hmgu>
- Robo3: Robo3<em1(IMPC)H>/Robo3<+>
- Rwdd1: Rwdd1<tm1b(KOMP)Wtsi>/Rwdd1<tm1b(KOMP)Wtsi>
- Setd6: Setd6<tm1.1(KOMP)Mbp>/Setd6<tm1.1(KOMP)Mbp>
- Sh3bp4: Sh3bp4<tm1a(EUCOMM)Wtsi>/Sh3bp4<tm1a(EUCOMM)Wtsi>
- Sh3tc1: Sh3tc1<tm1b(EUCOMM)Hmgu>/Sh3tc1<tm1b(EUCOMM)Hmgu>
- Shfl: Shfl<tm1.1(KOMP)Mbp>/Shfl<tm1.1(KOMP)Mbp>
- Sik3: Sik3<tm1Htake>/Sik3<tm1Htake> PMID:22662228; Sik3<tm1a(EUCOMM)Hmgu>/Sik3<tm1a(EUCOMM)Hmgu>
- Ska2: Ska2<tm1b(KOMP)Wtsi>/Ska2<+>
- Slbp (stem-loop binding protein): Slbp<tm1.1(KOMP)Vlcg>/Slbp<+>
- Slc10a1: Slc10a1<tm1Tac>/Slc10a1<tm1Tac> PMID:25641256
- Slc29a3: Slc29a3<em1(IMPC)Wtsi>/Slc29a3<em1(IMPC)Wtsi>
- Slc37a1: Slc37a1<tm1b(EUCOMM)Hmgu>/Slc37a1<tm1b(EUCOMM)Hmgu>
- Slc44a4: Slc44a4<tm1b(EUCOMM)Hmgu>/Slc44a4<tm1b(EUCOMM)Hmgu>
- Slc46a1: Slc46a1<tm1b(KOMP)Mbp>/Slc46a1<+>
- Slc6a20b: Slc6a20b<em1(IMPC)J>/Slc6a20b<em1(IMPC)J>
- Slco1b2 (solute carrier organic anion transporter family, member 1b2): Slco1b2<tm1Cdk>/Slco1b2<tm1Cdk> PMID:18296417; Slco1b2<em1(IMPC)Mbp>/Slco1b2<em1(IMPC)Mbp>
- Smarca2: Smarca2<em1(IMPC)J>/Smarca2<em1(IMPC)J>
- Smc5: Smc5<tm1b(KOMP)Wtsi>/Smc5<+>
- Smg1: Smg1<tm1b(EUCOMM)Hmgu>/Smg1<+>
- Sofu1: Llcfc1<tm1.1(KOMP)Vlcg>/Llcfc1<tm1.1(KOMP)Vlcg>
- Spink12: Spink12<em1(IMPC)J>/Spink12<em1(IMPC)J>
- Spns2: Spns2<tm1a(KOMP)Wtsi>/Spns2<tm1a(KOMP)Wtsi> PMID:24652767
- Spred2: Spred2<em1(IMPC)Mbp>/Spred2<em1(IMPC)Mbp>
- Spta1 (spectrin alpha, erythrocytic 1): Spta1<sph>/Spta1<sph> PMID:14451913; Spta1<sph-2Bc>/Spta1<sph-2Bc> PMID:6841965; Spta1<ihj>/Spta1<ihj>; 5 more
- Sptb (spectrin beta, erythrocytic): Sptb<ja>/Sptb<ja> PMID:6763106
- Stoml2: Stoml2<tm1(KOMP)Vlcg>/Stoml2<tm1(KOMP)Vlcg>
- Stt3b: Stt3b<em1(IMPC)J>/Stt3b<+>
- Stx16: Stx16<tm1b(KOMP)Wtsi>/Stx16<tm1b(KOMP)Wtsi>
- Susd6 (sushi domain containing 6): Susd6<tm1b(KOMP)Wtsi>/Susd6<tm1b(KOMP)Wtsi>
- Tax1bp3: Tax1bp3<tm1b(EUCOMM)Hmgu>/Tax1bp3<+>
- Tbc1d31 (TBC1 domain family, member 31): Tbc1d31<em1(IMPC)J>/Tbc1d31<em1(IMPC)J>
- Tex2: Tex2<tm1.1(KOMP)Vlcg>/Tex2<tm1.1(KOMP)Vlcg>
- Thoc7: Thoc7<em1(IMPC)J>/Thoc7<+>
- Timm8a1: Timm8a1<em1(IMPC)Tcp>/Timm8a1<em1(IMPC)Tcp>
- Tlk1: Tlk1<tm1b(EUCOMM)Hmgu>/Tlk1<tm1b(EUCOMM)Hmgu>
- Tmem115: Tmem115<tm1(KOMP)Vlcg>/Tmem115<+>
- Tmem127: Tmem127<tm1(KOMP)Wtsi>/Tmem127<tm1(KOMP)Wtsi>
- Tmem37: Tmem37<tm1a(EUCOMM)Wtsi>/Tmem37<tm1a(EUCOMM)Wtsi>
- Tmem63b: Tmem63b<tm1b(EUCOMM)Wtsi>/Tmem63b<+>
- Tnks: Tnks<em1(IMPC)Hmgu>/Tnks<em1(IMPC)Hmgu>
- Tpi1: Tpi1<rbc19>/Tpi1<rbc19> PMID:29720471
- Ttc32: Ttc32<em1(IMPC)J>/Ttc32<em1(IMPC)J>
- Tulp3: Tulp3<tm1b(EUCOMM)Hmgu>/Tulp3<+>
- Ube2d1 (ubiquitin-conjugating enzyme E2D 1): Ube2d1<tm3e(EUCOMM)Wtsi>/Ube2d1<tm3e(EUCOMM)Wtsi>
- Ugt1a2: Ugt1<tm1Rhtu>/Ugt1<tm1Rhtu> PMID:18180294; Ugt1<tm1.1Afmu>/Ugt1<tm1.1Afmu> PMID:22094718; Ugt1<tm1.1Afmu>/Ugt1<tm1.1Afmu> PMID:25062689
- Unc93b1: Unc93b1<tm1.1Kmiy>/Unc93b1<tm1.1Kmiy> PMID:21683627
- Usp33: Usp33<tm1a(EUCOMM)Wtsi>/Usp33<tm1a(EUCOMM)Wtsi>
- Usp53: Usp53<em1(IMPC)Tcp>/Usp53<em1(IMPC)Tcp>
- Vcpkmt: Vcpkmt<tm1.1(KOMP)Vlcg>/Vcpkmt<tm1.1(KOMP)Vlcg>
- Vps51: Vps51<tm1a(KOMP)Wtsi>/Vps51<+>
- Wdhd1: Wdhd1<em1(IMPC)Rbrc>/Wdhd1<+>
- Wdr53: Wdr53<em1(IMPC)J>/Wdr53<em1(IMPC)J>
- Wwox: Wwox<tm1Ria>/Wwox<tm1Ria> PMID:18487609
- Ywhab: Ywhab<tm1b(EUCOMM)Hmgu>/Ywhab<tm1b(EUCOMM)Hmgu>
- Zbtb20: Zbtb20<tm1.1Wpjz>/Zbtb20<tm1.1Wpjz> PMID:19273596
- Zcchc3 (zinc finger, CCHC domain containing 3): Zcchc3<em1(IMPC)J>/Zcchc3<em1(IMPC)J>
- Zdhhc13: Zdhhc13<skc4>/Zdhhc13<skc4> PMID:20548961
- Zfand6: Zfand6<em1(IMPC)Mbp>/Zfand6<em1(IMPC)Mbp>
- Zfp334: Zfp334<tm1.1(KOMP)Vlcg>/Zfp334<tm1.1(KOMP)Vlcg>
